Transcription factor: Hdac5 (histone deacetylase 5)
Species: Mus musculus
Database: TransmiR v3, ChIP-seq

Level 1: binding at a predicted promoter (2):
mmu-mir-101c, mmu-mir-6236
